Organism: Homo sapiens
Source: Harmonizome dataset ENCODE Transcription Factor Targets (part 2 of 4)
Set type: transcription factor
Association: target gene-transcription factor associations by binding of transcription factor near transcription start site of gene
Measurement: transcription factor DNA-binding by ChIP-seq

Genes, continued:
CLRN2 CLSPN CLSTN1 CLSTN2 CLSTN3 CLTA CLTB CLTC CLU CLUH CLUHP3 CLUL1 CLVS1 CLVS2 CLXN CLYBL CMAHP CMAS CMBL CMC1 CMC2 CMC4 CMIP CMKLR1 CMKLR2
CMPK1 CMPK2 CMSS1 CMTM1 CMTM2 CMTM3 CMTM4 CMTM5 CMTM6 CMTM7 CMTM8 CMTR1 CMTR2 CMYA5 CNBD2 CNBP CNDP2 CNEP1R1 CNGA3 CNGA4 CNGB1 CNIH1 CNIH2 CNIH3 CNIH4
CNKSR1 CNKSR2 CNKSR3 CNMD CNN1 CNN2 CNN3 CNNM1 CNNM2 CNNM3 CNNM4 CNOT1 CNOT10 CNOT11 CNOT2 CNOT3 CNOT4 CNOT6 CNOT6L CNOT7 CNOT8 CNP CNPPD1 CNPY1 CNPY2
CNPY3 CNPY4 CNR1 CNR2 CNRIP1 CNST CNTD1 CNTF CNTFR CNTLN CNTN1 CNTN4 CNTN5 CNTNAP1 CNTNAP2 CNTNAP3B CNTNAP4 CNTNAP5 CNTROB COA1 COA3 COA4 COA5 COA6 COA7
COA8 COASY COBL COBLL1 COCH COG1 COG2 COG3 COG4 COG5 COG6 COG7 COG8 COIL COL11A1 COL12A1 COL13A1 COL14A1 COL15A1 COL16A1 COL17A1 COL19A1 COL1A2 COL20A1 COL21A1
COL22A1 COL23A1 COL24A1 COL25A1 COL26A1 COL27A1 COL4A1 COL4A2 COL4A3 COL4A4 COL4A5 COL4A6 COL5A1 COL5A2 COL5A3 COL6A2 COL6A4P1 COL6A5 COL7A1 COL8A1 COL8A2 COL9A2 COL9A3 COLCA1 COLEC11
COLEC12 COLGALT1 COLGALT2 COMMD1 COMMD10 COMMD2 COMMD3 COMMD3-BMI1 COMMD4 COMMD5 COMMD6 COMMD7 COMMD8 COMMD9 COMP COMTD1 COPA COPB1 COPB2 COPE COPG1 COPG2 COPRS COPS2 COPS3
COPS4 COPS5 COPS6 COPS7A COPS7B COPS8 COPS9 COPZ1 COPZ2 COQ10A COQ10B COQ2 COQ3 COQ4 COQ5 COQ6 COQ7 COQ8A COQ8B COQ9 CORIN CORO1A CORO1B CORO1C CORO2A
CORO2B CORO6 CORO7 CORO7-PAM16 CORT COTL1 COX10 COX11 COX14 COX15 COX16 COX17 COX18 COX19 COX20 COX4I1 COX4I2 COX5A COX5B COX6A1 COX6A2 COX6B1 COX6B2 COX6C COX7A1
COX7A2 COX7A2L COX7B COX7C COX8A COXFA4 COXFA4L3 CP CPA1 CPA4 CPA6 CPAMD8 CPAP CPB2 CPD CPE CPEB1 CPEB2 CPEB3 CPEB4 CPED1 CPLANE1 CPLX1 CPLX2 CPLX3
CPLX4 CPN2 CPNE1 CPNE2 CPNE3 CPNE4 CPNE5 CPNE6 CPNE7 CPNE8 CPNE9 CPOX CPPED1 CPQ CPS1 CPSF1 CPSF2 CPSF3 CPSF4 CPSF4L CPSF6 CPSF7 CPT1A CPT1C CPT2
CPTP CPVL CPXM1 CPXM2 CPZ CR1 CR2 CRABP1 CRABP2 CRACDL CRACR2A CRACR2B CRADD CRAMP1 CRAT CRB1 CRB2 CRB3 CRBN CRCP CREB1 CREB3 CREB3L1 CREB3L2 CREB3L3
CREB3L4 CREB5 CREBBP CREBL2 CREBRF CREBZF CREG1 CREG2 CRELD1 CRELD2 CREM CRH CRHBP CRHR2 CRIM1 CRIP1 CRIP2 CRIP3 CRIPAK CRIPT CRISP2 CRISP3 CRISPLD1 CRISPLD2 CRK
CRKL CRLF1 CRLF2 CRLF3 CRLS1 CRMA CRNDE CRNN CROCC CROCCP2 CROCCP3 CROT CRPPA CRTAC1 CRTAP CRTC1 CRTC2 CRTC3 CRX CRY1 CRY2 CRYAA CRYAB CRYBA1 CRYBA2
CRYBA4 CRYBB1 CRYBB2P1 CRYBB3 CRYBG1 CRYGB CRYGC CRYGD CRYGN CRYL1 CRYM CRYZ CRYZL1 CS CSAD CSAG1 CSDC2 CSDE1 CSE1L CSF1 CSF2 CSF2RA CSF2RB CSF3 CSF3R
CSGALNACT2 CSHL1 CSK CSKMT CSMD1 CSMD2 CSMD3 CSN1S2BP CSNK1A1 CSNK1A1L CSNK1A1P1 CSNK1D CSNK1E CSNK1G1 CSNK1G2 CSNK1G3 CSNK2A1 CSNK2A2 CSNK2A3 CSPG4 CSPP1 CSRNP1 CSRNP2 CSRNP3 CSRP1
CSRP2 CST11 CST2 CST3 CST6 CST8 CST9 CSTB CSTF1 CSTF2 CSTF2T CSTF3 CSTPP1 CT55 CT62 CTAG2 CTAGE1 CTAGE7P CTBP1 CTBP1-DT CTBS CTC1 CTCF CTCFL CTDNEP1
CTDP1 CTDSP1 CTDSP2 CTDSPL CTDSPL2 CTF1 CTH CTHRC1 CTLA4 CTNNA1 CTNNA2 CTNNA3 CTNNAL1 CTNNB1 CTNNBIP1 CTNNBL1 CTNND1 CTNND2 CTNS CTPS1 CTPS2 CTR9 CTRB2 CTRL CTSA
CTSB CTSC CTSD CTSF CTSG CTSH CTSK CTSL CTSL3P CTSO CTSS CTSV CTSW CTSZ CTTN CTTNBP2 CTTNBP2NL CTU1 CTU2 CTXN1 CTXN2 CTXN3 CUEDC1 CUEDC2 CUL1
CUL2 CUL3 CUL4A CUL4B CUL5 CUL7 CUL9 CUTA CUTC CUX1 CUX2 CUZD1 CWC15 CWC22 CWC25 CWC27 CWF19L1 CWF19L2 CWH43 CX3CL1 CX3CR1 CXADR CXCL1 CXCL11 CXCL12
CXCL14 CXCL16 CXCL2 CXCL3 CXCL5 CXCL6 CXCL8 CXCR1 CXCR2 CXCR3 CXCR4 CXCR5 CXCR6 CXorf38 CXorf58 CXorf65 CXXC1 CXXC1P1 CXXC4 CYB561 CYB561A3 CYB561D1 CYB561D2 CYB5A CYB5B
CYB5D1 CYB5D2 CYB5R1 CYB5R2 CYB5R3 CYB5R4 CYB5R5 CYBA CYBC1 CYBRD1 CYC1 CYCS CYFIP1 CYFIP2 CYLD CYMP CYP11B2 CYP17A1 CYP1A1 CYP1A2 CYP1B1 CYP1B1-AS1 CYP20A1 CYP24A1 CYP26A1
CYP26B1 CYP26C1 CYP27A1 CYP27B1 CYP27C1 CYP2A13 CYP2A6 CYP2G1P CYP2J2 CYP2R1 CYP2S1 CYP2U1 CYP2W1 CYP39A1 CYP3A4 CYP3A43 CYP3A5 CYP3A7 CYP46A1 CYP4F3 CYP4V2 CYP4X1 CYP51A1 CYP7A1 CYP7B1
CYREN CYRIA CYRIB CYS1 CYSLTR2 CYSRT1 CYSTM1 CYTH1 CYTH2 CYTH3 CYTH4 CYTIP CYTL1 CYYR1 CZIB D21S2088E D2HGDH DAAM1 DAAM2 DAB1 DAB2 DACH1 DACH2 DACT1 DACT2
DACT3 DAD1 DAG1 DAGLA DAGLB DALRD3 DANCR DAND5 DAO DAP DAP3 DAPK1 DAPK2 DAPK3 DAPP1 DARS1 DARS2 DAW1 DAZAP1 DAZAP2 DBF4 DBF4B DBI DBIL5P DBIL5P2
DBNDD1 DBNDD2 DBNL DBP DBR1 DBT DBX1 DBX2 DCAF10 DCAF11 DCAF12 DCAF12L1 DCAF12L2 DCAF13 DCAF15 DCAF16 DCAF17 DCAF4 DCAF4L1 DCAF4L2 DCAF5 DCAF6 DCAF7 DCAF8 DCAF8L2
DCAKD DCANP1 DCBLD1 DCBLD2 DCC DCD DCDC1 DCHS1 DCHS2 DCK DCLK1 DCLK2 DCLRE1A DCLRE1B DCLRE1C DCP1A DCP1B DCP2 DCPH1 DCPS DCTD DCTN1 DCTN2 DCTN3 DCTN4
DCTN5 DCTN6 DCTPP1 DCUN1D1 DCUN1D2 DCUN1D3 DCUN1D4 DCUN1D5 DCX DCXR DDA1 DDAH1 DDAH2 DDB1 DDB2 DDHD1 DDHD2 DDI2 DDIAS DDIT3 DDIT4 DDIT4L DDN DDOST DDR2
DDRGK1 DDX1 DDX10 DDX11 DDX11L10 DDX11L2 DDX12P DDX17 DDX18 DDX19A DDX19B DDX20 DDX21 DDX23 DDX24 DDX25 DDX27 DDX28 DDX31 DDX39A DDX39B DDX3X DDX3Y DDX41 DDX42
DDX43 DDX46 DDX47 DDX49 DDX5 DDX50 DDX51 DDX52 DDX53 DDX54 DDX55 DDX56 DDX59 DDX6 DDX60 DDX60L DEAF1 DECR1 DECR2 DEDD DEDD2 DEF6 DEF8 DEFB1 DEFB112
DEFB118 DEFB124 DEFB125 DEFB128 DEFB132 DEFB133 DEFB136 DEGS1 DEGS2 DEK DELE1 DEMA1 DENND10 DENND10P1 DENND11 DENND1A DENND1B DENND1C DENND2A DENND2C DENND3 DENND4A DENND4B DENND5A DENND5B
DENND6A DENND6B DENR DEPDC1 DEPDC1B DEPDC4 DEPDC5 DEPDC7 DEPP1 DEPTOR DERA DERL1 DERL2 DERL3 DES DESI1 DESI2 DET1 DEUP1 DEXI DFFA DFFB DGAT1 DGAT2 DGAT2L6
DGCR2 DGCR5 DGCR6 DGCR6L DGCR8 DGKA DGKD DGKE DGKG DGKH DGKI DGKK DGKQ DGKZ DGLUCY DGUOK DHCR24 DHCR7 DHDDS DHDH DHFR DHFR2 DHODH DHPS DHRS1
DHRS11 DHRS12 DHRS13 DHRS3 DHRS4 DHRS4-AS1 DHRS4L1 DHRS4L2 DHRS7 DHRS7B DHRSX DHTKD1 DHX15 DHX29 DHX30 DHX32 DHX33 DHX34 DHX35 DHX36 DHX37 DHX38 DHX40 DHX57 DHX58
DHX8 DHX9 DIABLO DIAPH1 DIAPH2 DIAPH3 DICER1 DICER1-AS1 DIDO1 DIMT1 DIO1 DIO3 DIO3OS DIP2A DIP2B DIP2C DIPK1A DIPK1B DIPK1C DIPK2A DIRAS1 DIRAS2 DIRAS3 DIRC3 DIS3
DIS3L DIS3L2 DISC1 DISP1 DISP2 DIXDC1 DKC1 DKFZP434A062 DKFZP434J0226 DKFZP586I1420 DKK1 DKK2 DKK3 DKK4 DKKL1 DLAT DLD DLEC1 DLEU1 DLEU2 DLEU7 DLG1 DLG2 DLG3 DLG4
DLG5 DLGAP1 DLGAP3 DLGAP4 DLGAP5 DLK1 DLK2 DLL3 DLL4 DLST DLX1 DLX2 DLX3 DLX4 DLX5 DLX6 DMAC2 DMAC2L DMAP1 DMBT1 DMBX1 DMC1 DMGDH DMKN DMPK
DMRT1 DMRT2 DMRTA1 DMRTA2 DMRTC2 DMTF1 DMTN DMWD DMXL1 DMXL2 DNA2 DNAAF1 DNAAF11 DNAAF19 DNAAF2 DNAAF3 DNAAF4-CCPG1 DNAAF5 DNAAF8 DNAAF9 DNAH1 DNAH10 DNAH11 DNAH12 DNAH14
DNAH17 DNAH2 DNAH3 DNAH5 DNAH6 DNAH7 DNAH8 DNAH9 DNAI1 DNAI2 DNAI7 DNAJA1 DNAJA2 DNAJA3 DNAJA4 DNAJB1 DNAJB11 DNAJB12 DNAJB13 DNAJB14 DNAJB2 DNAJB4 DNAJB5 DNAJB6 DNAJB8
DNAJB9 DNAJC1 DNAJC10 DNAJC11 DNAJC13 DNAJC14 DNAJC15 DNAJC16 DNAJC17 DNAJC18 DNAJC19 DNAJC2 DNAJC21 DNAJC22 DNAJC24 DNAJC25 DNAJC25-GNG10 DNAJC27 DNAJC27-AS1 DNAJC28 DNAJC3 DNAJC30 DNAJC4 DNAJC5 DNAJC5B
DNAJC6 DNAJC7 DNAJC8 DNAJC9 DNAJC9-AS1 DNAL1 DNAL4 DNALI1 DNASE1 DNASE1L1 DNASE1L2 DNASE2 DND1 DNER DNHD1 DNLZ DNM1 DNM1L DNM1P46 DNM2 DNM3 DNM3OS DNMBP DNMBP-AS1 DNMT1
DNMT3A DNMT3B DNMT3L DNPEP DNPH1 DNTTIP1 DNTTIP2 DOC2A DOC2B DOC2GP DOCK1 DOCK10 DOCK11 DOCK2 DOCK3 DOCK4 DOCK5 DOCK6 DOCK7 DOCK8 DOCK8-AS1 DOCK9 DOHH DOK1 DOK2
DOK3 DOK4 DOK5 DOK6 DOK7 DOLK DOLPP1 DONSON DOP1A DOP1B DORIP1 DOT1L DPAGT1 DPCD DPEP1 DPEP2 DPEP3 DPF1 DPF2 DPF3 DPH1 DPH2 DPH3 DPH5 DPH6
DPH7 DPM1 DPM2 DPM3 DPP3 DPP4 DPP6 DPP7 DPP8 DPP9 DPPA2 DPPA4 DPRX DPT DPY19L1 DPY19L2 DPY19L2P2 DPY19L2P3 DPY19L2P4 DPY19L3 DPY19L4 DPY30 DPYD DPYS DPYSL2
DPYSL3 DPYSL4 DPYSL5 DQX1 DR1 DRAM1 DRAM2 DRAP1 DRAXIN DRC1 DRC10 DRC11 DRC12 DRC2 DRC3 DRC4 DRC7 DRC8 DRC9 DRD1 DRD2 DRD3 DRD4 DRD5 DRG1
DRG2 DROSHA DRP2 DSC2 DSC3 DSCAM DSCAM-AS1 DSCAML1 DSCC1 DSCR10 DSCR4 DSCR8 DSCR9 DSE DSEL DSG2 DSN1 DSP DSPP DSTN DSTNP2 DSTYK DTD1 DTD2 DTL
DTNA DTNB DTNBP1 DTWD1 DTWD2 DTX1 DTX2 DTX3 DTX3L DTX4 DTYMK DUOX1 DUOX2 DUOXA1 DUOXA2 DUS1L DUS2 DUS3L DUS4L DUSP1 DUSP10 DUSP11 DUSP12 DUSP13B DUSP14
DUSP15 DUSP16 DUSP18 DUSP19 DUSP2 DUSP21 DUSP22 DUSP23 DUSP26 DUSP28 DUSP29 DUSP3 DUSP4 DUSP5 DUSP5P1 DUSP6 DUSP7 DUSP8 DUSP9 DUT DVL1 DVL2 DVL3 DXO DYDC1
DYDC2 DYM DYNC1H1 DYNC1I1 DYNC1I2 DYNC1LI1 DYNC1LI2 DYNC2H1 DYNC2LI1 DYNLL1 DYNLL2 DYNLRB1 DYNLRB2 DYNLT1 DYNLT3 DYRK1A DYRK1B DYRK2 DYRK3 DYRK4 DYSF DZANK1 DZIP1 DZIP1L DZIP3
E2F1 E2F2 E2F3 E2F4 E2F5 E2F6 E2F7 E2F8 E4F1 EAF1 EAF2 EAPP EARS2 EBAG9 EBF1 EBF2 EBF4 EBI3 EBNA1BP2 EBP EBPL ECD ECE1 ECE2 ECEL1
ECEL1P2 ECH1 ECHDC1 ECHDC2 ECHDC3 ECHS1 ECI1 ECI2 ECM1 ECM2 ECPAS ECRG4 ECSCR ECSIT ECT2L EDA EDA2R EDARADD EDC3 EDC4 EDEM1 EDEM2 EDEM3 EDF1 EDIL3
EDN1 EDN2 EDN3 EDNRA EDRF1 EEA1 EED EEF1A1 EEF1A2 EEF1AKMT1 EEF1AKMT2 EEF1AKMT3 EEF1B2 EEF1D EEF1DP3 EEF1E1 EEF1E1-BLOC1S5 EEF1G EEF2 EEF2K EEF2KMT EEFSEC EEIG1 EEIG2 EEPD1
EFCAB10 EFCAB11 EFCAB12 EFCAB13 EFCAB14 EFCAB6 EFCAB7 EFCC1 EFEMP1 EFEMP2 EFHB EFHC1 EFHC2 EFHD1 EFHD2 EFL1 EFNA1 EFNA2 EFNA4 EFNA5 EFNB1 EFNB2 EFNB3 EFR3A EFR3B
EFS EFTUD2 EGF EGFEM1P EGFL6 EGFLAM EGFR EGLN2 EGLN3 EGOT EGR1 EGR2 EGR3 EGR4 EHBP1 EHBP1L1 EHD1 EHD2 EHD3 EHD4 EHF EHHADH EHMT1 EI24 EID1
EID2 EID2B EID3 EIF1 EIF1AD EIF1AX EIF1AY EIF1B EIF2A EIF2AK1 EIF2AK2 EIF2AK3 EIF2AK4 EIF2B1 EIF2B2 EIF2B3 EIF2B4 EIF2B5 EIF2D EIF2S1 EIF2S2 EIF2S3 EIF3A EIF3B EIF3D
EIF3E EIF3F EIF3G EIF3H EIF3I EIF3IP1 EIF3J EIF3K EIF3L EIF3M EIF4A1 EIF4A2 EIF4A3 EIF4B EIF4E EIF4E1B EIF4E2 EIF4E3 EIF4EBP1 EIF4EBP2 EIF4EBP3 EIF4ENIF1 EIF4G1 EIF4G2 EIF4G3
EIF4H EIF5 EIF5A EIF5A2 EIF5B EIF6 ELAC1 ELAC2 ELANE ELAPOR1 ELAPOR2 ELAVL1 ELAVL3 ELAVL4 ELF1 ELF3 ELF4 ELF5 ELFN1 ELK1 ELK3 ELK4 ELL ELL2 ELL3
ELMO1 ELMO2 ELMOD1 ELMOD2 ELMOD3 ELOF1 ELOVL1 ELOVL2 ELOVL3 ELOVL4 ELOVL5 ELOVL6 ELOVL7 ELP1 ELP2 ELP3 ELP4 ELP5 ELP6 EMB EMBP1 EMC1 EMC10 EMC2 EMC3
EMC4 EMC6 EMC7 EMC8 EMC9 EMCN EMD EME1 EME2 EMG1 EMID1 EMILIN2 EMILIN3 EML1 EML2 EML3 EML4 EML5 EML6 EMP1 EMP2 EMP3 EMSY EMX1 EMX2
EMX2OS EN1 EN2 ENAH ENC1 ENDOD1 ENDOG ENDOV ENG ENGASE ENHO ENKD1 ENKUR ENO1 ENO1-AS1 ENO2 ENO3 ENO4 ENOPH1 ENOSF1 ENOX1 ENOX2 ENPEP ENPP1 ENPP2
ENPP3 ENPP4 ENPP5 ENSA ENTHD1 ENTPD2 ENTPD3 ENTPD3-AS1 ENTPD4 ENTPD5 ENTPD6 ENTPD7 ENTPD8 ENTREP1 ENTREP2 ENTREP3 ENY2 EOGT EOLA1 EOLA2 EOMES EP300 EP400 EP400P1 EPAS1
EPB41 EPB41L1 EPB41L2 EPB41L3 EPB41L4A EPB41L4A-AS1 EPB41L4B EPB41L5 EPB42 EPC1 EPC2 EPCAM EPCIP EPCIP-AS1 EPDR1 EPG5 EPGN EPHA10 EPHA2 EPHA3 EPHA4 EPHA5 EPHA6 EPHA7 EPHA8
EPHB1 EPHB4 EPHB6 EPHX1 EPHX2 EPHX3 EPHX4 EPM2A EPM2AIP1 EPN1 EPN2 EPN3 EPO EPOP EPOR EPPIN EPPIN-WFDC6 EPRS1 EPS15 EPS15L1 EPS8 EPS8L1 EPS8L2 EPSTI1 EPX
ERAL1 ERAP1 ERAP2 ERAS ERBB2 ERBB3 ERBB4 ERBIN ERC1 ERC2 ERC2-IT1 ERCC1 ERCC2 ERCC3 ERCC4 ERCC5 ERCC6 ERCC6L ERCC6L2 ERCC6L2-AS1 ERCC8 EREG ERF ERG ERG28
ERGIC1 ERGIC2 ERGIC3 ERH ERI1 ERI2 ERI3 ERICH1 ERICH3 ERICH5 ERICH6 ERICH6B ERLEC1 ERLIN1 ERLIN2 ERMAP ERMARD ERMN ERMP1 ERN1 ERN2 ERO1A ERO1B ERP29 ERP44
ERRFI1 ERV3-1 ERVFRD-1 ERVK13-1 ERVMER34-1 ESAM ESCO1 ESCO2 ESD ESF1 ESPL1 ESPNL ESPNP ESR2 ESRP1 ESRP2 ESRRA ESRRB ESRRG ESS2 ESX1 ESYT1 ESYT2 ESYT3 ETAA1
ETF1 ETFA ETFB ETFBKMT ETFDH ETFRF1 ETHE1 ETNK1 ETNK2 ETNPPL ETS1 ETS2 ETV1 ETV2 ETV3 ETV3L ETV4 ETV5 ETV6 ETV7 EVA1B EVA1C EVC EVC2 EVI2B
EVI5 EVI5L EVL EVX2 EWSAT1 EWSR1 EXD1 EXD2 EXD3 EXO1 EXO5 EXOC1 EXOC2 EXOC3 EXOC3-AS1 EXOC3L1 EXOC3L2 EXOC4 EXOC5 EXOC6 EXOC6B EXOC7 EXOC8 EXOG EXOSC1
EXOSC10 EXOSC2 EXOSC3 EXOSC4 EXOSC5 EXOSC6 EXOSC7 EXOSC8 EXOSC9 EXPH5 EXT1 EXT2 EXTL1 EXTL2 EXTL3 EYA1 EYA2 EYA3 EYA4 EZH1 EZH2 EZR F10 F11 F11R
F12 F13A1 F2 F2R F2RL1 F2RL2 F2RL3 F3 F5 F7 F8 FA2H FAAH FAAH2 FAAP100 FAAP24 FABP1 FABP3 FABP4 FABP5 FABP5P3 FABP6 FABP7 FABP9 FADD
FADS1 FADS3 FADS6 FAF1 FAF2 FAH FAHD1 FAHD2A FAHD2B FAIM FAM107A FAM110A FAM110B FAM110C FAM110D FAM111A FAM111B FAM114A1 FAM114A2 FAM117A FAM117B FAM120A FAM120A2P FAM120AOS FAM120B
FAM120C FAM124A FAM124B FAM131A FAM131B FAM131C FAM133A FAM133B FAM135A FAM135B FAM138D FAM13A FAM13B FAM13C FAM149A FAM149B1 FAM151A FAM151B FAM156A FAM161A FAM161B FAM162A FAM162B FAM163A FAM163B
FAM167A FAM167A-AS1 FAM167B FAM168A FAM168B FAM169A FAM170A FAM170B FAM171A1 FAM171A2 FAM171B FAM174A FAM174B FAM177A1 FAM177B FAM178B FAM180A FAM180B FAM181A-AS1 FAM181B FAM184A FAM184B FAM185A FAM186B FAM193A
FAM193B FAM194C FAM199X FAM201A FAM204A FAM209A FAM20A FAM20B FAM215A FAM216A FAM217A FAM217B FAM218A FAM219A FAM219B FAM220A FAM221A FAM221B FAM222A FAM222B FAM225A FAM225B FAM227B FAM229B FAM234A
FAM234B FAM241A FAM241B FAM24A FAM24B FAM24B-CUZD1 FAM27C FAM32A FAM3A FAM3B FAM3C FAM43A FAM43B FAM47E FAM47E-STBD1 FAM50A FAM50B FAM53A FAM53B FAM53C FAM66C FAM76A FAM76B FAM78B FAM81A
FAM81B FAM86B2 FAM86C1P FAM86C2P FAM86DP FAM86EP FAM86FP FAM86HP FAM89A FAM89B FAM8A1 FAM91A1 FAM9B FAN1 FANCA FANCB FANCC FANCD2 FANCE FANCF FANCG FANCI FANCL FANCM FAR1
FARP1 FARP2 FARS2 FARSA FARSB FAS FAS-AS1 FASLG FASN FASTK FASTKD1 FASTKD2 FASTKD3 FASTKD5 FAT1 FAT2 FAT4 FAU FAXC FAXDC2 FBF1 FBH1 FBL FBLIM1 FBLL1
FBLN1 FBLN2 FBLN5 FBLN7 FBN1 FBN2 FBN3 FBP1 FBRSL1 FBXL12 FBXL13 FBXL14 FBXL15 FBXL16 FBXL17 FBXL18 FBXL19 FBXL19-AS1 FBXL2 FBXL20 FBXL21P FBXL22 FBXL3 FBXL4 FBXL5
FBXL6 FBXL7 FBXL8 FBXL9P FBXO10 FBXO11 FBXO15 FBXO16 FBXO17 FBXO2 FBXO21 FBXO22 FBXO22-AS1 FBXO24 FBXO25 FBXO27 FBXO28 FBXO3 FBXO30 FBXO31 FBXO32 FBXO33 FBXO34 FBXO36 FBXO38 FBXO39
FBXO4 FBXO40 FBXO41 FBXO42 FBXO43 FBXO44 FBXO45 FBXO46 FBXO47 FBXO48 FBXO5 FBXO6 FBXO7 FBXO8 FBXO9 FBXW11 FBXW12 FBXW2 FBXW4 FBXW4P1 FBXW5 FBXW7 FBXW8 FBXW9 FCAR
FCER1G FCER2 FCF1 FCGR2A FCGR3B FCGRT FCHO1 FCHO2 FCHSD1 FCHSD2 FCN2 FCN3 FCRL5 FCRLA FCSK FDFT1 FDPS FDX1 FDX2 FDXACB1 FDXR FECH FEM1A FEM1B FEM1C
FEN1 FER FER1L4 FER1L5 FER1L6 FERD3L FERMT1 FERMT2 FERMT3 FERRY3 FES FEV FEZ1 FEZ2 FEZF1 FEZF2 FFAR1 FFAR2 FFAR4 FGD1 FGD2 FGD3 FGD4 FGD6 FGF1
FGF10 FGF11 FGF12 FGF13 FGF14 FGF14-IT1 FGF17 FGF18 FGF19 FGF2 FGF20 FGF21 FGF22 FGF23 FGF3 FGF4 FGF5 FGF6 FGF9 FGFBP1 FGFBP3 FGFR1 FGFR1OP2 FGFR2 FGFR3
FGFR4 FGFRL1 FGGY FGL2 FGR FH FHAD1 FHDC1 FHIP1A FHIP1B FHIP2A FHIP2B FHIT FHL1 FHL2 FHL3 FHOD1 FHOD3 FIBCD1 FIBIN FIBP FICD FIG4 FIGLA FIGN
FIGNL1 FIGNL2 FIMP1 FIP1L1 FIRRM FIS1 FITM1 FITM2 FIZ1 FJX1 FKBP10 FKBP11 FKBP14 FKBP15 FKBP1A FKBP1A-SDCBP2 FKBP1B FKBP2 FKBP3 FKBP4 FKBP5 FKBP7 FKBP8 FKBP9 FKBPL
FKRP FKTN FLACC1 FLAD1 FLCN FLII FLJ13224 FLJ16779 FLJ21408 FLJ25758 FLJ30679 FLJ33534 FLJ33581 FLJ36000 FLJ36777 FLJ37035 FLJ40194 FLJ41941 FLJ42351 FLJ42393 FLJ44511 FLJ45079 FLNA FLNB FLNC
FLOT2 FLRT2 FLRT3 FLT1 FLT3 FLT3LG FLT4 FLVCR1 FLVCR1-DT FLVCR2 FLYWCH1 FLYWCH2 FMC1 FMN1 FMN2 FMNL2 FMNL3 FMO5 FMO6P FMO9P FMOD FMR1 FMR1-AS1 FN1 FN3K
FN3KRP FNBP1 FNBP1L FNBP4 FNDC1 FNDC11 FNDC3A FNDC3B FNDC4 FNDC5 FNDC7 FNDC8 FNDC9 FNIP1 FNIP2 FNTA FNTB FOCAD FOLR1 FOLR2 FOS FOSB FOSL1 FOSL2 FOXA1
FOXA2 FOXA3 FOXB2 FOXC1 FOXC2 FOXD1 FOXD2 FOXD3 FOXD4 FOXE1 FOXE3 FOXF2 FOXG1 FOXH1 FOXI2 FOXI3 FOXJ2 FOXJ3 FOXK1 FOXK2 FOXL2 FOXL2NB FOXM1 FOXN1 FOXN2
FOXN3 FOXN4 FOXO1 FOXO3 FOXO4 FOXP1 FOXP2 FOXP4 FOXQ1 FOXRED1 FOXRED2 FOXS1 FPGS FPGT FPGT-TNNI3K FPR3 FRA10AC1 FRAS1 FRAT1 FRAT2 FREM1 FREM2 FREM3 FRG1 FRG1BP
FRG2C FRK FRMD3 FRMD4A FRMD4B FRMD5 FRMD6-AS1 FRMD8 FRMPD1 FRMPD4 FRRS1 FRRS1L FRS2 FRS3 FRY FRYL FRZB FSAF1 FSBP FSCB FSCN1 FSCN2 FSD1 FSD1L FSD2
FSIP1 FSIP2 FST FSTL1 FSTL3 FSTL4 FSTL5 FTCD FTCDNL1 FTH1 FTH1P3 FTL FTLP10 FTO FTSJ1 FTSJ3 FTX FUBP1 FUBP3 FUCA1 FUCA2 FUNDC1 FUNDC2 FUNDC2P2 FUOM
FURIN FUS FUT1 FUT2 FUT4 FUT6 FUT7 FUT9 FUZ FXN FXR1 FXR2 FXYD2 FXYD3 FXYD5 FXYD6 FXYD6-FXYD2 FXYD7 FYB1 FYB2 FYCO1 FYN FYTTD1 FZD1 FZD10
FZD2 FZD3 FZD4 FZD5 FZD6 FZD7 FZD8 FZD9 FZR1 G0S2 G2E3 G3BP1 G3BP2 G6PC2 G6PC3 G6PD GAA GAB1 GAB2 GAB3 GAB4 GABARAP GABARAPL1 GABARAPL2 GABBR2
GABPA GABPB1 GABPB1-IT1 GABPB2 GABRA1 GABRA2 GABRA3 GABRA4 GABRA5 GABRB1 GABRB2 GABRB3 GABRD GABRE GABRG1 GABRG2 GABRG3 GABRP GABRQ GAD1 GAD2 GADD45A GADD45B GADD45G GADD45GIP1
GADL1 GAGE10 GAGE12F GAGE2C GAGE2E GAGE4 GAGE5 GAGE7 GAK GAL GAL3ST1 GAL3ST2 GAL3ST3 GAL3ST4 GALC GALE GALK1 GALK2 GALM GALNS GALNT1 GALNT10 GALNT11 GALNT12 GALNT13
GALNT14 GALNT15 GALNT16 GALNT18 GALNT2 GALNT3 GALNT4 GALNT5 GALNT6 GALNT7 GALNT8 GALNT9 GALNTL5 GALNTL6 GALR1 GALR2 GALT GAMT GAN GANAB GANC GAP43 GAPDH GAPDHS GAPVD1
GAR1 GAREM1 GAREM2 GARIN1A GARIN1B GARIN2 GARIN4 GARIN5A GARIN5B GARNL3 GARRE1 GARS1 GART GAS1 GAS2 GAS2L1 GAS2L2 GAS2L3 GAS5 GAS7 GAS8-AS1 GASK1A GASK1B GATA1 GATA3
GATA4 GATA5 GATA6 GATAD1 GATAD2A GATAD2B GATB GATC GATD3 GATM GBA1 GBA1LP GBA2 GBE1 GBF1 GBGT1 GBP2 GBP4 GBX2 GCA GCAT GCC1 GCC2 GCDH GCFC2
GCGR GCH1 GCHFR GCK GCKR GCLC GCLM GCM2 GCN1 GCNA GCNT2 GCNT3 GCNT7 GCOM1 GCSH GDA GDAP1 GDAP1L1 GDAP2 GDE1 GDF1 GDF10 GDF11 GDF15 GDF2
GDF3 GDF5 GDF6 GDF9 GDI1 GDI2 GDNF GDPD1 GDPD2 GDPD3 GDPD4 GDPD5 GDPGP1 GEM GEMIN2 GEMIN4 GEMIN5 GEMIN6 GEMIN7 GEMIN8 GEMIN8P4 GEN1 GET3 GET4 GFAP
GFER GFI1 GFI1B GFM1 GFM2 GFOD1 GFOD2 GFPT1 GFPT2 GFRA1 GFRA2 GFRA3 GFRA4 GFRAL GGA1 GGA2 GGA3 GGACT GGCT GGCX GGH GGN GGNBP1 GGNBP2 GGPS1
GGT1 GGT3P GGT5 GGT7 GGTA1P GH1 GH2 GHDC GHITM GHR GHRH GHRL GHRLOS GHSR GID4 GID8 GIGYF2 GIMAP1 GIMAP1-GIMAP5 GIMAP2 GIMAP4 GIMAP7 GIN1 GINM1 GINS1
GINS2 GINS3 GINS4 GIPC1 GIPC2 GIPC3 GIPR GIT1 GIT2 GJA1 GJA10 GJA3 GJA4 GJA5 GJA8 GJB1 GJB2 GJB3 GJB4 GJB5 GJB6 GJB7 GJC1 GJC2 GJC3
GJD2 GJD3 GK GK5 GKAP1 GLA GLB1 GLB1L GLB1L2 GLB1L3 GLCCI1 GLCE GLDC GLDN GLE1 GLG1 GLI1 GLI2 GLI3 GLI4 GLIPR1 GLIPR1L1 GLIPR1L2 GLIPR2 GLIS1
GLIS2 GLIS3 GLMN GLMP GLO1 GLOD4 GLOD5 GLP1R GLRA1 GLRA2 GLRA3 GLRA4 GLRB GLRX GLRX2 GLRX3 GLRX5 GLS GLS2 GLT1D1 GLT8D1 GLT8D2 GLTP GLTPD2 GLUD1
GLUD2 GLUL GLYATL1 GLYCAM1 GLYCTK GLYR1 GM2A GMCL1 GMDS GMEB1 GMEB2 GMFB GMFG GMIP GML GMNC GMNN GMPPA GMPPB GMPR GMPR2 GMPS GNA11 GNA12 GNA13
GNA14 GNAI1 GNAI2 GNAI3 GNAL GNAO1 GNAQ GNAS GNAS-AS1 GNAT1 GNB1 GNB1L GNB2 GNB3 GNB4 GNB5 GNG10 GNG11 GNG12 GNG13 GNG2 GNG3 GNG4 GNG5 GNG7
GNG8 GNGT2 GNL2 GNL3 GNL3L GNLY GNMT GNPAT GNPDA1 GNPDA2 GNPNAT1 GNPTAB GNPTG GNRH2 GNRHR2 GNS GOLGA1 GOLGA2 GOLGA2P5 GOLGA3 GOLGA4 GOLGA5 GOLGA7 GOLGA7B GOLGA8A
GOLGA8B GOLGB1 GOLIM4 GOLM1 GOLM2 GOLPH3 GOLPH3L GOLT1A GOLT1B GON4L GON7 GOPC GORAB GORASP1 GORASP2 GOSR1 GOSR2 GOT1 GOT1L1 GOT2 GP6 GP9 GPAA1 GPALPP1 GPAM
GPAT3 GPAT4 GPATCH1 GPATCH11 GPATCH2 GPATCH2L GPATCH3 GPATCH4 GPATCH8 GPBP1 GPBP1L1 GPC1 GPC2 GPC3 GPC4 GPC5 GPC6 GPCPD1 GPD1 GPD1L GPD2 GPER1 GPHA2 GPHN GPHRA
GPHRB GPI GPIHBP1 GPKOW GPM6A GPM6B GPN1 GPN2 GPN3 GPNMB GPR101 GPR107 GPR108 GPR119 GPR12 GPR132 GPR135 GPR137 GPR137B GPR137C GPR139 GPR142 GPR143 GPR146 GPR148
GPR149 GPR15 GPR150 GPR151 GPR152 GPR155 GPR157 GPR158 GPR160 GPR161 GPR162 GPR17 GPR173 GPR176 GPR18 GPR180 GPR183 GPR19 GPR20 GPR21 GPR22 GPR25 GPR26 GPR27 GPR3
GPR33 GPR35 GPR37 GPR37L1 GPR39 GPR4 GPR45 GPR50 GPR55 GPR6 GPR61 GPR62 GPR63 GPR68 GPR75 GPR75-ASB3 GPR78 GPR82 GPR83 GPR84 GPR85 GPR88 GPRASP1 GPRASP2 GPRASP3
GPRC5A GPRC5B GPRC5C GPRC5D GPRC6A GPRIN1 GPRIN2 GPRIN3 GPS1 GPS2 GPSM1 GPSM2 GPT2 GPX1 GPX2 GPX3 GPX4 GPX5 GPX6 GPX7 GPX8 GRAMD1A GRAMD1B GRAMD1C GRAMD2A
GRAMD2B GRAMD4 GRAP2 GRB10 GRB14 GRB2 GRB7 GREB1 GREB1L GREM1 GREM2 GRHL1 GRHL2 GRHL3 GRHPR GRIA1 GRIA2 GRIA3 GRIA4 GRID1 GRID2 GRIK1 GRIK1-AS1 GRIK2 GRIK4

Gene set: RBBP5
retinoblastoma binding protein 5. This gene encodes a ubiquitously expressed nuclear protein which belongs to a highly conserved subfamily of WD-repeat proteins. The encoded protein binds directly to retinoblastoma protein, which regulates cell proliferation. It interacts preferentially with the underphosphorylated retinoblastoma protein via the E1A-binding pocket B. Three alternatively spliced transcript variants that encode different protein isoforms have been described for this gene. [provided by RefSeq, Jul 2010] (NCBI Entrez Gene Database, 5929)
Link: http://www.ncbi.nlm.nih.gov/gene/5929
